Organism: Candida tropicalis MYA-3404
Source: Gene Ontology annotations
Aspect: molecular function
Evidence codes: IEA electronic annotation

Genes annotated directly (2):
- CTRG_00456 (uncharacterized protein): enables, IEA
- CTRG_05269 (aminophospholipid-translocating P4-type ATPase): enables, IEA

Further genes annotated to more specific terms (1):
- CTRG_00286 (pleiotropic drug resistance family ABC transporter)

GO term: glycerophospholipid flippase activity
Catalysis of the movement of a glycerophospholipid from the exoplasmic to the cytosolic leaflet of a membrane, using energy from the hydrolysis of ATP.
Identifier: GO:0140333
Synonyms: glycerophospholipid flippase activity (exoplasmic to cytosolic leaflet)
Parent terms: is a flippase activity
Child terms with annotated genes: phosphatidylethanolamine flippase activity (1); phosphatidylcholine flippase activity (2); phosphatidylserine flippase activity (1)
